positive regulation of Ras protein signal transduction
Canis lupus familiaris, Gene Ontology annotations

Any process that activates or increases the frequency, rate or extent of Ras protein signal transduction.

Identifier: GO:0046579
Synonyms: up regulation of Ras protein signal transduction; up-regulation of Ras protein signal transduction; upregulation of Ras protein signal transduction
Parent terms: is a regulation of Ras protein signal transduction; is a positive regulation of small GTPase mediated signal transduction
Regulates: positively regulates Ras protein signal transduction
Aspect: biological process
Evidence codes: IBA biological aspect of ancestor; IEA electronic annotation

Genes annotated directly (1):
- SHOC2 (SHOC2 leucine rich repeat scaffold protein): involved in, IBA; IEA

Genes annotated directly: involved in, IEA (8):
NOTCH1, FGF10, LOC488436, NTRK1, EPO, RASGRP1, NGF, NOTCH2
